# positive regulation of translational initiation in response to starvation (GO:0071264)

Organism: Homo sapiens
Source: miEAA, GO Annotations indirect mature

microRNAs (21):
- hsa-miR-124-3p
- hsa-miR-208a-3p
- hsa-miR-208b-3p
- hsa-miR-3135a
- hsa-miR-3617-5p
- hsa-miR-3658
- hsa-miR-4252
- hsa-miR-4282
- hsa-miR-4793-3p
- hsa-miR-499a-5p
- hsa-miR-508-5p
- hsa-miR-542-3p
- hsa-miR-641
- hsa-miR-6501-3p
- hsa-miR-6512-3p
- hsa-miR-6720-5p
- hsa-miR-6800-5p
- hsa-miR-6849-3p
- hsa-miR-766-3p
- hsa-miR-7703
- hsa-miR-7856-5p
